rps-15
Caenorhabditis elegans, WormEnrichr library PPI Hubs BioGRID 2018

Set type: interaction partners of the named gene

Genes (10):
- Y69H2.3 (Follistatin-like domain-containing protein;TIL domain-containing protein)
- F56B3.2 (EB domain-containing protein)
- abu-15 (Activated in Blocked Unfolded protein response)
- bcf-1 (bacterial colonization factor)
- pdi-2 (Protein disulfide-isomerase 2)
- csn-5 (COP9 signalosome complex subunit 5)
- lev-11 (Levamisole resistant protein 11;Tropomyosin;Tropomyosin isoforms a/b/d/f;Tropomyosin isoforms c/e)
- mig-6 (Papilin)
- glp-1 (glp-1/Notch intracellular domain)
- Y57A10A.24 (EB domain-containing protein)
